# L-540

Organism: Homo sapiens
Source: Harmonizome dataset Sanger Dependency Map Cancer Cell Line Proteomics
Set type: cell line
Association: gene-cell line associations by differential expression of genes across cell lines
Measurement: protein expression by mass spectrometry

cell line derived from Hodgkin's Lymphoma Tumour (Cell Model Passports, SIDM00329)

Higher abundance (98):
- RUNX2 (RUNX family transcription factor 2)
- TMSB10 (thymosin beta 10)
- MUC16 (mucin 16, cell surface associated)
- CPPED1 (calcineurin like phosphoesterase domain containing 1)
- LSM8 (LSM8 homolog, U6 small nuclear RNA associated)
- PRDX5 (peroxiredoxin 5)
- HEATR3 (HEAT repeat containing 3)
- AGFG2 (ArfGAP with FG repeats 2)
- SRI (sorcin)
- ZC3H15 (zinc finger CCCH-type containing 15)
- GYG1 (glycogenin 1)
- FMNL1 (formin like 1)
- ARID3B (AT-rich interaction domain 3B)
- KRI1 (KRI1 homolog)
- STAT1 (signal transducer and activator of transcription 1)
- RALB (RAS like proto-oncogene B)
- PTPRA (protein tyrosine phosphatase receptor type A)
- LOC101928236 (uncharacterized LOC101928236)
- YWHAQ (tyrosine 3-monooxygenase/tryptophan 5-monooxygenase activation protein theta)
- CLPP (caseinolytic mitochondrial matrix peptidase proteolytic subunit)
- P3H2 (prolyl 3-hydroxylase 2)
- MMP3 (matrix metallopeptidase 3)
- RRM2 (ribonucleotide reductase regulatory subunit M2)
- OTUD4 (OTU deubiquitinase 4)
- TRAPPC6A (trafficking protein particle complex subunit 6A)
- UHRF2 (ubiquitin like with PHD and ring finger domains 2)
- ARL6IP5 (ARF like GTPase 6 interacting protein 5)
- TXNDC17 (thioredoxin domain containing 17)
- PEX5L (peroxisomal biogenesis factor 5 like)
- RAB8A (RAB8A, member RAS oncogene family)
- NMT1 (N-myristoyltransferase 1)
- TRIM25 (tripartite motif containing 25)
- RASAL3 (RAS protein activator like 3)
- BACC1 (BPTF associated chromatin complex component 1)
- TYMP (thymidine phosphorylase)
- RGS14 (regulator of G protein signaling 14)
- UBE2V1 (ubiquitin conjugating enzyme E2 V1)
- RAP1A (RAP1A, member of RAS oncogene family)
- PPID (peptidylprolyl isomerase D)
- IAH1 (isoamyl acetate hydrolyzing esterase 1 (putative))
- CAD (carbamoyl-phosphate synthetase 2, aspartate transcarbamylase, and dihydroorotase)
- LRRFIP1 (LRR binding FLII interacting protein 1)
- OVCA2 (OVCA2 serine hydrolase domain containing)
- PTP4A2 (protein tyrosine phosphatase 4A2)
- IMPDH1 (inosine monophosphate dehydrogenase 1)
- CMPK1 (cytidine/uridine monophosphate kinase 1)
- ABCF1 (ATP binding cassette subfamily F member 1)
- OSTF1 (osteoclast stimulating factor 1)
- CASP3 (caspase 3)
- RPS12 (ribosomal protein S12)
- SUMO1 (small ubiquitin like modifier 1)
- RNF149 (ring finger protein 149)
- FLII (FLII actin remodeling protein)
- TNFRSF8 (TNF receptor superfamily member 8)
- PKN1 (protein kinase N1)
- JUNB (JunB proto-oncogene, AP-1 transcription factor subunit)
- AIP (AHR interacting HSP90 co-chaperone)
- OAS2 (2'-5'-oligoadenylate synthetase 2)
- FABP5 (fatty acid binding protein 5)
- ALPK3 (alpha kinase 3)
- KIF2A (kinesin family member 2A)
- SERPINB1 (serpin family B member 1)
- LRRC8D (leucine rich repeat containing 8 VRAC subunit D)
- FARS2 (phenylalanyl-tRNA synthetase 2, mitochondrial)
- IFI35 (interferon induced protein 35)
- LOC102723922
- PITX1 (paired like homeodomain 1)
- SATB1 (SATB homeobox 1)
- EIF2S2 (eukaryotic translation initiation factor 2 subunit beta)
- HMGN5 (high mobility group nucleosome binding domain 5)
- ZMYM3 (zinc finger MYM-type containing 3)
- ATF2 (activating transcription factor 2)
- TNPO3 (transportin 3)
- PPP2R5C (protein phosphatase 2 regulatory subunit B'gamma)
- SIRT6 (sirtuin 6)
- HSPH1 (heat shock protein family H (Hsp110) member 1)
- ITGA4 (integrin subunit alpha 4)
- RNF213 (ring finger protein 213)
- OPTN (optineurin)
- ACSL4 (acyl-CoA synthetase long chain family member 4)
- CD86 (CD86 molecule)
- TIMM13 (translocase of inner mitochondrial membrane 13)
- ELMO1 (engulfment and cell motility 1)
- TLN1 (talin 1)
- EPS15 (epidermal growth factor receptor pathway substrate 15)
- AVEN (apoptosis and caspase activation inhibitor)
- HOXB9 (homeobox B9)
- SLC44A2 (solute carrier family 44 member 2 (CTL2 blood group))
- GPR15 (G protein-coupled receptor 15)
- RAD50 (RAD50 double strand break repair protein)
- LSM6 (LSM6 homolog, U6 small nuclear RNA and mRNA degradation associated)
- CPOX (coproporphyrinogen oxidase)
- ZFAND5 (zinc finger AN1-type containing 5)
- IMPDH2 (inosine monophosphate dehydrogenase 2)
- LSM2 (LSM2 homolog, U6 small nuclear RNA and mRNA degradation associated)
- RAP1GDS1 (Rap1 GTPase-GDP dissociation stimulator 1)
- IRF5 (interferon regulatory factor 5)
- CDC42 (cell division cycle 42)

Lower abundance (95):
- PRR36 (proline rich 36)
- MRPS27 (mitochondrial ribosomal protein S27)
- NSMCE1 (NSE1 component of SMC5/6 complex)
- SPN (sialophorin)
- GCSH (glycine cleavage system protein H)
- PI4K2A (phosphatidylinositol 4-kinase type 2 alpha)
- HOXA10 (homeobox A10)
- MCM3AP (minichromosome maintenance complex component 3 associated protein)
- NIPSNAP1 (nipsnap homolog 1)
- DDX39B (DExD-box helicase 39B)
- SPIN1 (spindlin 1)
- DAP3 (death associated protein 3)
- KIFBP (kinesin family binding protein)
- GNA11 (G protein subunit alpha 11)
- LSS (lanosterol synthase)
- GNAQ (G protein subunit alpha q)
- PTK2 (protein tyrosine kinase 2)
- CDKL5 (cyclin dependent kinase like 5)
- SCRIB (scribble planar cell polarity protein)
- DPM1 (dolichyl-phosphate mannosyltransferase subunit 1, catalytic)
- CENPF (centromere protein F)
- NKAP (NFKB activating protein)
- SEC63 (SEC63 protein translocation regulator)
- STT3A (STT3 oligosaccharyltransferase complex catalytic subunit A)
- PEX3 (peroxisomal biogenesis factor 3)
- UVRAG (UV radiation resistance associated)
- PYGO2 (pygopus family PHD finger 2)
- ERLIN1 (ER lipid raft associated 1)
- GPC1 (glypican 1)
- PITPNM1 (phosphatidylinositol transfer protein membrane associated 1)
- LOC105374608 (uncharacterized LOC105374608)
- FUT8 (fucosyltransferase 8)
- MROH6 (maestro heat like repeat family member 6)
- RAB2A (RAB2A, member RAS oncogene family)
- TOR4A (torsin family 4 member A)
- ATP2C1 (ATPase secretory pathway Ca2+ transporting 1)
- OAT (ornithine aminotransferase)
- DDX19A (DEAD-box helicase 19A)
- BCKDHB (branched chain keto acid dehydrogenase E1 subunit beta)
- NSDHL (NAD(P) dependent 3-beta-hydroxysteroid dehydrogenase NSDHL)
- RAB1A (RAB1A, member RAS oncogene family)
- COLGALT2 (collagen beta(1-O)galactosyltransferase 2)
- IGSF8 (immunoglobulin superfamily member 8)
- BAK1 (BCL2 antagonist/killer 1)
- METTL3 (methyltransferase 3, N6-adenosine-methyltransferase complex catalytic subunit)
- SFXN2 (sideroflexin 2)
- SPR (sepiapterin reductase)
- NOL9 (nucleolar protein 9)
- PDP1 (pyruvate dehydrogenase phosphatase catalytic subunit 1)
- LOC440792
- SEC22B (SEC22 homolog B, vesicle trafficking protein)
- GET4 (guided entry of tail-anchored proteins factor 4)
- TSEN34 (tRNA splicing endonuclease subunit 34)
- SYTL2 (synaptotagmin like 2)
- SMARCA1 (SNF2 related chromatin remodeling ATPase 1)
- SFT2D3 (SFT2 domain containing 3)
- CPT2 (carnitine palmitoyltransferase 2)
- MTMR6 (myotubularin related protein 6)
- SETMAR (SET and mariner transposase domain methyltransferase)
- BAG4 (BAG cochaperone 4)
- PTGFRN (prostaglandin F2 receptor inhibitor)
- ST14 (ST14 transmembrane serine protease matriptase)
- UNG (uracil DNA glycosylase)
- NCBP1 (nuclear cap binding protein subunit 1)
- SLC39A11 (solute carrier family 39 member 11)
- ADNP (activity dependent neuroprotector homeobox)
- RPL22L1 (ribosomal protein L22 like 1)
- ATAD1 (ATPase family AAA domain containing 1)
- HSP90AB3P (heat shock protein 90 alpha family class B member 3, pseudogene)
- SUN5 (Sad1 and UNC84 domain containing 5)
- ZFC3H1 (zinc finger C3H1-type containing)
- LAS1L (LAS1 like ribosome biogenesis factor)
- PMPCB (peptidase, mitochondrial processing subunit beta)
- CRAT (carnitine O-acetyltransferase)
- LOC105373349 (uncharacterized LOC105373349)
- RAB11FIP1 (RAB11 family interacting protein 1)
- RAB24 (RAB24, member RAS oncogene family)
- POU2F1 (POU class 2 homeobox 1)
- CTTN (cortactin)
- ALDH18A1 (aldehyde dehydrogenase 18 family member A1)
- MTA3 (metastasis associated 1 family member 3)
- PAPOLG (poly(A) polymerase gamma)
- GATB (glutamyl-tRNA amidotransferase subunit B)
- UFSP2 (UFM1 specific peptidase 2)
- TMEM245 (transmembrane protein 245)
- FUNDC2 (FUN14 domain containing 2)
- PSMB5 (proteasome 20S subunit beta 5)
- VPS41 (VPS41 subunit of HOPS complex)
- ATP2A3 (ATPase sarcoplasmic/endoplasmic reticulum Ca2+ transporting 3)
- LIN7C (lin-7 cell polarity scaffold C)
- QSOX1 (quiescin sulfhydryl oxidase 1)
- MTCH1 (mitochondrial carrier 1)
- FLI1 (Fli-1 proto-oncogene, ETS transcription factor)
- SLC25A35 (solute carrier family 25 member 35)
- ITGB8 (integrin subunit beta 8)

Link: https://cellmodelpassports.sanger.ac.uk/passports/SIDM00329
